PSEUDOHYPOALDOSTERONISM
Homo sapiens, Enrichr library ClinVar 2025

Set type: genes associated with a disease
Resource: https://www.ncbi.nlm.nih.gov/clinvar/

Genes (9):
- SCNN1B (sodium channel epithelial 1 subunit beta)
- LTBR (lymphotoxin beta receptor)
- CUL3 (cullin 3)
- TNFRSF1A (TNF receptor superfamily member 1A)
- SCNN1A (sodium channel epithelial 1 subunit alpha)
- KLHL3 (kelch like family member 3)
- WNK4 (WNK lysine deficient protein kinase 4)
- WNK1 (WNK lysine deficient protein kinase 1)
- SCNN1G (sodium channel epithelial 1 subunit gamma)
